Organism: Homo sapiens
Source: Harmonizome dataset GO Biological Process Annotations 2023
Set type: biological process
Association: gene-biological process associations from curated gene annotations
Measurement: association by literature curation

Genes (19):
ACAN, BCAN, CTNNB1, CX3CL1, CX3CR1, DCT, DISC1, DRD2, FZD3, HAPLN1, HAPLN2, HAPLN3, HAPLN4, KDM1A, NCAN, SMARCD3, VCAN, VEGFA, ZNF335

Set: positive regulation of neuroblast proliferation
Any process that activates or increases the rate of neuroblast proliferation. (Gene Ontology, GO_0002052)
Link: http://amigo.geneontology.org/amigo/term/GO_0002052
